Transcription factor: BACH1 (BTB domain and CNC homolog 1)
Species: Homo sapiens
Database: ChEA3 tissue library, circulatory
Content: genes co-expressed with the factor in samples of this tissue

Co-expressed genes (300):
SLC5A3, SLC2A3, GPCPD1, MAP3K2, DMXL2, ELL2, ZNF415P1, RP11-423E7.1, TIMM9P2, TLR2, RLF, FAM13A, RP5-1042K10.12, AC002400.1, GNA13, GTF3AP2, CDY4P, RP11-3K24.3, KRR1P1, U51561.1, AK3P5, RP1-261D10.1, HILPDA, SLC16A10, DOCK8-AS1,
AC063976.7, RP11-393I2.2, ZNF292, PDK1, ATP5PDP4, RPS20P15, IL1RAP, ELL2P1, SLC2A5, OR7A19P, NEXMIF, GLULP5, RP11-712B9.6, RP11-384A12.1, EIF4EP1, TAF9BP1, TET2, SNRPEP9, RP11-17G11.1, RP1-21O18.3, BNIP3L, RAPGEF6, ZNF654, VCPIP1, NUP58,
KDM7A, RP11-225N10.3, TRPS1, METTL21AP1, BAGE2, MS4A3, GYPA, RP11-344N10.4, CYTIP, SDCBPP1, PFKFB3, PKHD1, MMP8, ZDHHC20, SPOPL, RP1-168P16.3, RP11-10L12.2, RP11-437B10.1, MXD1, ADGRG3, ZBTB1, RGS1, XRN1, RP5-1163L11.2, HEMGN,
RPL23AP30, NGLY1, HELZ, MTND4P19, KDM4C, ERRFI1, IGHV6-1, ATG12P2, PCNX1, PROK2, ZNF442, SLC60A2, TREM1, AC027612.3, GPRIN3, MCL1, RLIM, RP11-114M5.1, CXCR1, SLC36A4, CRISP3, TREML4, ZNF470, CH17-262H11.1, RP11-747H7.1,
RP11-120K18.3, RP11-397P13.6, FGL2, RNF217, RP5-1049G16.4, BRWD1, DEFA3, ANGPTL3, S100A12, CYLD, OLFM4, DENND1B, ZFYVE16, RP1-229K20.5, PJA2, HBG2, CTB-113I20.1, NOTCH2NLA, PLIN2, AFTPH, IGLV1-36, MS4A14, RP11-470B22.1, SAMD8, DMXL1,
DEFA4, TUT7, GRIA2, GCSAML, HK2, AP000769.1, AC092881.1, IGHV3-30, KLRC4-KLRK1, HECA, PTTG1P1, RP11-475E11.2, TRIM23, LYST, SMCHD1, TNC, RP11-274B21.1, MTCO3P23, PRAMEF14, DEFA1, ACAP1, ADAM28, AMZ1, RIC1, TAOK1,
TAF9B, BRD7P4, ATXN1, IGKV5-2, ATP8B4, RP11-632K20.7, BNIP3P39, AKR1D1P1, IGHVIII-11-1, IGKV1D-16, ABCA13, RPL23AP23, ZDBF2, HAVCR2, COX6CP17, RAB8B, SLC25A36, CHD2, TRBV21-1, UBXN2B, RP11-568G11.4, RP1-267D11.1, CD86, RP11-556O9.4, NAMPT,
PRDM6, SPACA7, ZNF788P, FGFR1OP2, ZNF160, AC233755.2, NTRK3, RP11-272L13.2, ESYT2, MARCHF1, SPAG9, BTAF1, RP11-274J7.3, CLEC4D, TLR8, RSBN1, BLTP3B, PPP1R12A, RP3-509L4.3, PIGA, CELA3B, LCP1, REL, FLT3, GZF1,
RP11-677N16.1, WHAMMP3, TTC39B, CLEC7A, ZNF555, OLR1, ZMYM2, RBAK, ZBTB41, PDK3, MARK2P8, ZBTB25, SOAT1, TET1, SP3, C5orf58, MED13, CEP350, KCNJ13, NBEAL1, ZNF264, EEIG2, RERG, CTB-179I1.2, TRBV4-1,
PIKFYVE, AGTPBP1, ABCA1, CCN4, GPATCH2L, SLC35G5, APOA2, SLC25A39P1, IMMP1LP3, HBB, VMP1, GABRR3, ARRDC3, DOP1A, UBR2, TRBV4-2, KLRC4, TRBV11-1, C9orf72, DIO1, GOLGB1, RP11-697N18.1, ZNF615, CAPN7, FAM151B,
BRWD3, ZNF451, AKR1B10P1, CLHC1, USP37, SLC11A1, CEP85L, MTCO2P5, ERBIN, SETX, IGLV5-45, LPP, CTB-179I1.1, CLK1, SH2D6, CNBD1, CNST, KLRD1, KMT2C, CTD-2036J7.1, MED28P6, GLT1D1, TRAJ54, RBMS1P1, ADGRL3,
MORC3, USP15, NCKAP1L, RP11-571F15.2, PDXDC2P, RP11-157K17.5, MTCYBP23, TEC, DYRK2, IKZF2, KLHL15, PARP8, ACAP2, RNF13, MALT1, EDDM3CP, RBPJ, PPP2R5C, SYN3, SNX13, MYO1F, USP34, SFMBT2, KRT18P57, METTL6
